Organism: Homo sapiens
Source: ChEA3 tissue library, other lower GI
Content: genes co-expressed with the factor in samples of this tissue

Co-expressed genes (300):
RP11-370B6.1, SPAG11A, ELK2BP, NHP2P2, APOL5, SMR3B, OR7E15P, RP11-270L13.1, RP1-212G6.4, RPL7AP25, SDCBPP3, KRT8P2, RPS6P7, RP11-356M20.1, RP1-96H9.5, ATP5MFP3, KASH5, SPAG11B, OR51B5, DUX4L9, AC105399.2, RP11-551L14.7, DDX50P2, RPS3AP9, RPSAP55,
OR7E125P, AC013470.6, KRT18P22, RP1-290I10.2, RP11-201K10.3, OLIG2, RP11-53M11.5, HMGN5, XG, KCTD9P6, AL357140.1, KNOP1P1, NOG, RP11-298C3.2, RNASEH1P1, MTND4P11, RPS24P8, TUFMP1, RP11-545M17.2, RP11-10F11.2, CD200R1L, OR7E106P, RP11-546B8.5, PSAT1P1, PAGE1,
RP11-90H3.1, FUNDC2P3, AC005019.2, NPM1P34, RP11-297L17.6, HNRNPA1P57, PRR23D2, SPINK13, KRT18P66, RP13-36G14.3, OR13A1, CHCHD4P3, HASPIN, AC087499.5, MCRIP2P1, DYNLL1P2, SEPTIN7P7, BEX1, TEX46, CCDC42, CICP24, SLC26A4, SEC13P1, FTH1P12, PRR23D1,
MND1, RP11-536C10.1, RPSAP13, RP11-306I1.1, RP11-403E24.1, RP11-552F3.12, RPS15AP40, HMSD, RP11-489M13.1, NEK11, GKAP1, PCMTD1P7, UBE2S, FARSB, PABPC1P3, RP11-159F24.2, MTATP6P19, RP11-420J11.1, PKMYT1, ASB12, CIMIP6, AC098831.4, CTD-2555K7.1, RP1-273G13.1, CTC-550B14.1,
RP11-244F12.1, RPL5P12, CENPS-CORT, MORF4L1P4, SYT17, TMA16P2, H3C11, RP11-54D18.2, RP11-934B9.3, GS1-393G12.13, DCSTAMP, ARGFX, KRT8P9, NANOGP1, H2AC8, CNGA1, DSN1, TCEA3, ARRDC5, AC010733.5, CLSPN, PAQR4, GGTLC4P, VRK1, CCNJP1,
TRIM54, AC010900.2, OSBPL9P4, TUSC2, RP11-1029F8.1, AADACL4, CTD-3105H18.16, FRG1KP, ERVMER34-1, RFLNB, CDH12P1, CDH12P3, RP11-974F13, TMSB10, SUDS3, SOST, RANBP1, GLOD5, DUSP14, PHLDA3, AEN, CDH12P4, AC004692.5, KHDRBS3, RFC5,
RP11-357G3.2, POLR3DP1, CEP131, PLA2G4E, KRT18P28, COX7BP1, SPATA3, MC2R, BCAP29, UBBP3, MPHOSPH10, BCRP5, KRT18P27, FANCA, CTH, DCT, UBE2F-SCLY, RPL23AP97, RP5-1106E3.1, NDC80, KREMEN2, ASF1B, RP11-305M3.2, CHAF1A, SPATA4,
ELOBP1, DUSP5P1, RP5-1050K3.3, PSMC1P10, PDCL3P4, RNF148, FAM216B, EME1, TMPRSS11F, ZDHHC9, KRT18P13, RPS7P10, PNMT, VDAC1P4, EFL1P1, ZNF749, POC1B-GALNT4, GSTCD, NFXL1, BIRC5, FTH1P3, AC009413.2, PGM5P4, MYCBP, CTSLP1,
MPL, TEKT3, DYNC1I1, HMGB1P24, KRT18P65, LRRC37A5P, CIMIP2B, ZWINT, STOML3, DHFR, EIF2S2P5, CLCA3P, THA1P, PCDH7, FAM153CP, RP11-569D9.5, CHURC1-FNTB, RASGRF1, MYBL2, GLTP, HMGB3, GGCT, SPDL1, RPS3AP12, KRT5,
CDC6, WFDC3, RP11-187C18.3, SYCE1L, DLX5, RPL32P33, KRTAP10-2, BLM, BTG3, DMKN, TMEM190, SMS, RNF208, SMYD2, RP3-415N12.1, MRPL49P1, SH2D4B, H1-1, BRI3BPP1, SGO1, RP11-420K14.6, MCM5, HSP90B3P, VEPH1, OGFOD1,
SUFU, ZMYND10, KIF27, IDNK, CFAP77, SPA17, ROPN1L, NUDT15, OFD1, HOXB3, NPM1P9, SLFN13, GINS3, SAXO2, RIIAD1, STXBP6, PBK, PLEKHB1, SCNN1G, H2AX, GNMT, TEDC2, TEKT4, RECQL4, CFAP141,
ERMN, FAR1P1, HMGN1P38, CHCHD2P6, KRT18P37, CLDN22, ZBED2, KNSTRN, TTC12, PEBP4, ZNF474, LL0XNC01-116E7.1, RPL18P13, ARL4D, NME4, MBP, FAM234B, ABRACL, CIBAR2, EBAG9, SRRM1, DACT2, CDCA3, TUBBP2, ALPG

Transcription factor: ZNF705D (zinc finger protein 705D)
